# vasculature development (GO:0001944)

Organism: Rattus norvegicus
Source: miEAA, GO Annotations indirect mature

microRNAs (7):
rno-miR-29b-3p rno-miR-200a-3p rno-miR-150-5p rno-miR-206-3p rno-miR-433-3p rno-miR-203a-3p rno-miR-29a-3p
